Organism: Macaca mulatta
Source: Gene Ontology annotations
Aspect: molecular function
Evidence codes: IEA electronic annotation

Genes annotated directly (1):
- IFNAR1: enables, IEA

GO term: type I interferon binding
Binding to a type I interferon. Type I interferons include the interferon-alpha, beta, delta, epsilon, zeta, kappa, tau, and omega gene families.
Identifier: GO:0019962
Synonyms: type I IFN binding
Parent terms: is a interferon binding
